Organism: Homo sapiens
Source: Harmonizome dataset GeneRIF Biological Term Annotations
Set type: biological term
Association: gene-biological term associations from literature-supported statements describing functions of genes
Measurement: association by literature curation

Genes (20):
- AKAP5 (A-kinase anchoring protein 5)
- BDNF (brain derived neurotrophic factor)
- CAMK2A (calcium/calmodulin dependent protein kinase II alpha)
- CX3CR1 (C-X3-C motif chemokine receptor 1)
- EDN1 (endothelin 1)
- F2R (coagulation factor II thrombin receptor)
- F2RL1 (F2R like trypsin receptor 1)
- GABRA2 (gamma-aminobutyric acid type A receptor subunit alpha2)
- GRK2 (G protein-coupled receptor kinase 2)
- HCN2 (hyperpolarization activated cyclic nucleotide gated potassium and sodium channel 2)
- OPRM1 (opioid receptor mu 1)
- PIEZO2 (piezo type mechanosensitive ion channel component 2)
- PRKACA (protein kinase cAMP-activated catalytic subunit alpha)
- PRKCE (protein kinase C epsilon)
- PRSS3 (serine protease 3)
- SCN10A (sodium voltage-gated channel alpha subunit 10)
- THBD (thrombomodulin)
- TNFRSF1A (TNF receptor superfamily member 1A)
- TRPV1 (transient receptor potential cation channel subfamily V member 1)
- TRPV4 (transient receptor potential cation channel subfamily V member 4)

Set: hyperalgesia
increased sensitivity to painful stimuli; can be due to inflammatory response or due to damage to soft tissue containing nociceptors or injury to a peripheral nerve; it can be primary (at the site of the injury) or secondary (in the surrounding undamaged area) (Mammalian Phenotype Ontology, MP_0005407)
